Organism: Homo sapiens
Source: Harmonizome dataset DISEASES Experimental Gene-Disease Association Evidence Scores
Set type: disease
Association: gene-disease associations by integrating evidence from experimental studies
Measurement: genetic association by data aggregation from genome-wide association and other genetic association studies

Genes (5):
- MORC4 (MORC family CW-type zinc finger 4)
- TRBC1 (T cell receptor beta constant 1)
- PWWP3B (PWWP domain containing 3B)
- MTPAP (mitochondrial poly(A) polymerase)
- SAMD12 (sterile alpha motif domain containing 12)

Set: pancreatitis
Inflammation of the pancreas.. INFLAMMATION of the PANCREAS. Pancreatitis is classified as acute unless there are computed tomographic or endoscopic retrograde cholangiopancreatographic findings of CHRONIC PANCREATITIS (International Symposium on Acute Pancreatitis, Atlanta, 1992). The two most common forms of acute pancreatitis are ALCOHOLIC PANCREATITIS and gallstone pancreatitis. (Experimental Factor Ontology, EFO_0000278)
